Organism: Caenorhabditis elegans
Source: WormEnrichr library GO Biological Process 2018
Set type: genes annotated to a Gene Ontology biological process

Genes (10):
- abts-1 (Anion exchange protein)
- abts-4 (Anion exchange protein)
- sulp-1 (STAS domain-containing protein)
- sulp-2 (STAS domain-containing protein)
- sulp-3 (Sulfate permease family protein 3)
- sulp-4 (STAS domain-containing protein)
- sulp-5 (STAS domain-containing protein)
- sulp-6 (STAS domain-containing protein)
- sulp-7 (SLC26A/SulP transporter domain-containing protein;STAS domain-containing protein)
- sulp-8 (STAS domain-containing protein)

Gene set: bicarbonate transport (GO:0015701)
